Organism: Candida dubliniensis CD36
Source: Gene Ontology annotations
Aspect: molecular function
Evidence codes: IEA electronic annotation

Genes annotated directly (3):
- CD36_64604 (aspartate/glutamate transporter): enables, IEA
- AVT4 (Avt4p): enables, IEA
- CD36_43440 (uncharacterized protein): enables, IEA

GO term: L-lysine transmembrane transporter activity
Enables the transfer of L-lysine from one side of a membrane to the other. L-lysine is 2,6-diaminohexanoic acid.
Identifier: GO:0015189
Parent terms: is a basic amino acid transmembrane transporter activity; is a L-amino acid transmembrane transporter activity
